# NPA3

Organism: Saccharomyces cerevisiae
Source: YeastEnrichr library PPI Hubs BioGRID 2018
Set type: interaction partners of the named gene

Genes (66):
- RPN1 (proteasome regulatory particle base subunit RPN1)
- RPB10 (DNA-directed RNA polymerase core subunit RPB10)
- PCL1 (Pcl1p)
- SSB2 (Hsp70 family ATPase SSB2)
- GCN3 (translation initiation factor eIF2B subunit alpha)
- RTR1 (RNA polymerase II subunit B1 CTD phosphatase RTR1)
- RPA190 (DNA-directed RNA polymerase I core subunit RPA190)
- SIT4 (type 2A-related serine/threonine-protein phosphatase SIT4)
- RPB5 (DNA-directed RNA polymerase core subunit RPB5)
- URB1 (Urb1p)
- SSE1 (adenyl-nucleotide exchange factor SSE1)
- RPO26 (DNA-directed RNA polymerase core subunit RPO26)
- RPN11 (proteasome regulatory particle lid subunit RPN11)
- RVB1 (RuvB family ATP-dependent DNA helicase pontin)
- TFG1 (transcription factor IIF subunit TFG1)
- HSP104 (chaperone ATPase HSP104)
- RBA50 (Rba50p)
- SPT21 (Spt21p)
- SSB1 (Hsp70 family ATPase SSB1)
- CMK1 (calmodulin-dependent protein kinase CMK1)
- RPB7 (DNA-directed RNA polymerase II subunit RPB7)
- RPO31 (DNA-directed RNA polymerase III core subunit RPO31)
- YCK1 (serine/threonine protein kinase YCK1)
- TPK2 (cAMP-dependent protein kinase catalytic subunit TPK2)
- HSP82 (Hsp90 family chaperone HSP82)
- MKK2 (putative mitogen-activated protein kinase kinase MKK2)
- MEK1 (serine/threonine protein kinase MEK1)
- PHO85 (cyclin-dependent serine/threonine-protein kinase PHO85)
- RPB3 (DNA-directed RNA polymerase II core subunit RPB3)
- NUP133 (Nup133p)
- BUD32 (serine/threonine protein kinase BUD32)
- TAF5 (chromatin modification protein)
- RPA135 (DNA-directed RNA polymerase I core subunit RPA135)
- YKU80 (ATP-dependent DNA helicase YKU80)
- URA1 (dihydroorotate dehydrogenase)
- RET1 (DNA-directed RNA polymerase III core subunit RET1)
- TPM1 (tropomyosin TPM1)
- RAD24 (Rad24p)
- HSP60 (chaperone ATPase HSP60)
- ASR1 (ubiquitin-protein ligase ASR1)
- DEF1 (DNA damage-responsive RNA polymerase-degradation factor DEF1)
- SPT5 (transcription elongation factor SPT5)
- SSA2 (Hsp70 family chaperone SSA2)
- SSA1 (Hsp70 family ATPase SSA1)
- KSS1 (mitogen-activated serine/threonine-protein kinase KSS1)
- NPA3 (GTPase NPA3)
- CRM1 (exportin CRM1)
- NFI1 (SUMO ligase NFI1)
- DBF2 (serine/threonine-protein kinase DBF2)
- RPB2 (DNA-directed RNA polymerase II core subunit RPB2)
- RPC10 (DNA-directed RNA polymerase core subunit RPC10)
- SIZ1 (SUMO ligase SIZ1)
- SET2 (histone methyltransferase SET2)
- RVB2 (RuvB family ATP-dependent DNA helicase reptin)
- RPC40 (DNA-directed RNA polymerase core subunit RPC40)
- NAB2 (mRNA-binding protein NAB2)
- RPB8 (DNA-directed RNA polymerase core subunit RPB8)
- TFG2 (transcription factor IIF subunit TFG2)
- SSC1 (Hsp70 family ATPase SSC1)
- ATG1 (serine/threonine protein kinase ATG1)
- GPN3 (putative signal sequence-binding GTPase GPN3)
- RPB9 (DNA-directed RNA polymerase II core subunit RPB9)
- GIS2 (mRNA-binding translational activator GIS2)
- GPN2 (GTPase GPN2)
- RPB11 (DNA-directed RNA polymerase II core subunit RPB11)
- RPO21 (DNA-directed RNA polymerase II core subunit RPO21)
